Organism: Caenorhabditis elegans
Source: WormEnrichr library Phenotypes WormBase 2018
Set type: genes associated with a phenotype

Genes (40):
vang-1, oma-1, mlc-4, let-502, cct-1, ina-1, apr-1, hda-1, unc-6, daam-1, dpy-19, cam-1, dsh-1, dnj-11, pop-1, unc-40, rho-1, lin-17, mig-2, dpy-23, arl-8, fmi-1, dlg-1, let-413, lin-44,
vps-35, zen-4, plr-1, wrm-1, prkl-1, sys-1, mbk-2, lit-1, dsh-2, unc-73, lim-9, ced-10, sad-1, mig-5, mig-14

Set: cell polarity variant WBPhenotype:0000104
